sterol O-acyltransferase activity
Xenopus tropicalis, Gene Ontology annotations

Catalysis of the reaction: a long-chain fatty acyl-CoA + a sterol = a sterol ester + CoA.

Identifier: GO:0004772
Parent terms: is a acyltransferase activity, transferring groups other than amino-acyl groups
Child terms with annotated genes: cholesterol O-acyltransferase activity (3)
Aspect: molecular function
Evidence codes: IEA electronic annotation

Genes annotated directly (1):
- soat1 (sterol O-acyltransferase 1): enables, IEA

Further genes annotated to more specific terms (2):
soat2 LOC101730739
